RNA polymerase II general transcription initiation factor activity
Aspergillus nidulans FGSC A4, Gene Ontology annotations

A general transcription initiation factor activity that contributes to transcription start site selection and transcription initiation of genes transcribed by RNA polymerase II. The general transcription factors for RNA polymerase II include TFIIB, TFIID, TFIIE, TFIIF, TFIIH and TATA-binding protein (TBP). In most species, RNA polymerase II transcribes all messenger RNAs (mRNAs), most untranslated regulatory RNAs, the majority of the snoRNAs, four of the five snRNAs (U1, U2, U4, and U5), and other small noncoding RNAs. For some small RNAs there is variability between species as to whether it is transcribed by RNA polymerase II or RNA polymerase III. However there are also rare exceptions, such as Trypanosoma brucei, where RNA polymerase I transcribes certain mRNAs in addition to its normal role in rRNA transcription.

Identifier: GO:0016251
Synonyms: basal RNA polymerase II transcription factor activity; general RNA polymerase II transcription factor activity; GTF2 activity
Parent terms: is a general transcription initiation factor activity
Aspect: molecular function
Evidence codes: IBA biological aspect of ancestor; IEA electronic annotation

Genes annotated directly (6):
- ANIA_00083 (TATA-binding protein-associated factor taf30): enables, IEA
- ANIA_01494 (transcription initiation factor TFIID subunit TAF2): contributes to, IBA
- ANIA_07559 (transcription initiation factor TFIID subunit 7 family protein): contributes to, IBA
- ANIA_08232 (TATA-binding protein-associated factor TAF6): enables, IEA
- ANIA_11056 (transcription initiation factor TFIID subunit 11 family protein): contributes to, IBA
- kin28 (TFIIH complex serine/threonine-protein kinase subunit KIN28): enables, IEA

Genes annotated directly: enables, IBA (6):
ANIA_01538, nctB, ANIA_00138, nctA, ANIA_04283, tbpA

Genes annotated directly: enables, IBA; IEA (5):
- toa2
- ANIA_05498 (transcription factor TFIIE subunit TFA2)
- ANIA_04928 (transcription factor TFIIB)
- ANIA_03907 (histone acetyltransferase)
- ANIA_07015 (TFIIH/NER complex subunit TFB2)
